Relations of Homo sapiens CSF2 in MSigDB transcription factor motif sets, through Pathway Commons

CSF2 has its expression controlled by ATF1; CEBPG; CUX1; ESRRA; ETS1; ETS2; FOXA1; GATA1; HNF4A; LMO2; NR2F2; PAX2; PBX1; PITX2; PPARA; RUNX1 [PMID 20439113, 20506188]; RUNX2; SPI1; SREBF1; STAT5B; STAT6; TFCP2; ZEB1.